Organism: Mus musculus (genes given as human orthologs)
Source: Harmonizome dataset MPO Gene-Phenotype Associations
Set type: phenotype
Association: gene-phenotype associations from phenotyping studies of knockout mice
Measurement: association by various assays depending on phenotype

Genes (7):
ACP3, ESR2, MXI1, NKX3-1, PTEN, SERPINF1, WDR77

Gene set: prostate gland epithelial hyperplasia
epithelium is multi-layered instead of columnar and has increased cell number (Mammalian Phenotype Ontology, MP_0001167)
Link: http://www.informatics.jax.org/searches/Phat.cgi?id=MP:0001167
